Organism: Homo sapiens
Source: Harmonizome dataset JASPAR Predicted Human Transcription Factor Targets 2025
Set type: transcription factor
Association: target gene-transcription factor associations predicted using known transcription factor binding site motifs
Measurement: association by computational motif search

Genes (1127):
H4C15, GET4, CIART, TRIM50, TFDP3, GYG2, LAMP1, ILF3, TEX28, TKTL1, FKBP6, ZNF565, TRIM74, GTPBP6, ECHS1, SLC25A31, EPS8L2, MPC1L, ENO1, FAM174C, LIMK1, POTEH, DDX18, XKR9, PROC,
GNPDA1, CENPS-CORT, M1AP, AMDHD2, ZZZ3, RNASEK, PNPLA8, CTSF, OSGEP, FAM184B, KAT5, SCO2, ATP7A, PGK1, SACK1F, FRMD4A, ZNF438, TBC1D3G, DUT-AS1, USP48, LACTB2, MYOCOS, POTEM, CDK5RAP3, LRIG3,
SYT12, YBX1, OXA1L, NPIPB12, GPNMB, SLC25A13, EEF1AKMT4-ECE2, PLD6, KLHL34, CLCN7, OR11A1, VN1R5, F7, MRPL43, ZNF212, ARC, MMACHC, FN3K, NLRP3, KLC3, PRSS38, MRLN, PNMA8A, VENTX, CLUL1,
SLC39A13-AS1, PGAM4, LGALS3, BAX, THAP8, WDR62, IGF2R, ZNF814, HSPBAP1, MTHFR, PICALM, PPY, PIP4P1, DHDDS, SPPL3, TDRD1, MZB1, SRMS, PPP1R1B, ARFGEF2, RRP7A, TMEM116, HELT, SPG21, TMEM171,
RRAGB, PNPO, LHFPL7, SLC13A3, MMP21, AGTRAP, MYBBP1A, GTF3A, FMR1, CTSD, HEXA, NHLRC1, MBTD1, ENTHD1, OR2A2, PWP1, GOLIM4, PNMA6E, SFTPA2, RMND1, DCPH1, KRTAP5-7, RNF207, ZBTB24, RNF227,
SERPINA2, IL34, MORC2, ATIC, SLC30A5, RNF138, GMNN, NDUFA11, SDE2, HRAS, WSB1, DNPH1, RRAGC, ZNRF2, FAM131C, PPM1E, GALP, SPTBN4, COLEC12, NAPSA, GCC2, GIMAP5, PMVK, MAMDC4, DEFA4,
CLXN, GLYR1, SPNS1, ZNF57, RAB3A, CHTF18, VAC14, WWP2, LDHA, AAAS, SNRPC, GPHN, TM4SF20, PER3, TCL1B, PP2D1, TOMT, MAP1LC3C, PRSS53, LRTM1, TCEAL6, UQCC2, CAPN8, SEC14L3, ALDH3B2,
SPDYE16, DHX36, OR51E2, OR51C1, SULT1A3, GEMIN5, FFAR2, DOC2A, TTC24, FANCG, PHYHIP, ALDH3B1, SNAI1, FAM178B, CARHSP1, TMEM204, RGS14, SMIM19, CH25H, UQCR11, ACTR5, MYH7B, DDX43, SPTLC1, LACRT,
MMP12, NPIPB11, ZNF239, DNAJC5, OR2H1, MISP3, ZNF575, IFITM2, FZD9, CLUH, PDPR, PARP6, RALB, EGFL7, SLC20A1, MLST8, PCNX4, RBMY1D, COPS4, TAF4B, MX2, PRSS55, SCYGR1, PRNP, NFILZ,
IL3RA, ZNF723, RGL4, ANAPC7, SAR1B, SEC24A, CORT, ADAMTS13, TYW1B, GOLGA6L2, WDR89, VBP1, SH3BP5, ZNF835, PER1, H2AC11, SCOC, MEN1, ATXN3, TTLL4, INO80, SLC35D4, GDNF, OR2M5, SLC12A8,
PRAMEF26, PRR5-ARHGAP8, NUP50, LILRA4, ADNP2, CLCF1, KLHL30, PSG6, PCDHA6, MLH3, SCN11A, WDR48, BRSK1, NBPF8, FARP1, TOGARAM2, ACOT4, NDUFB8, TIMM13, RPH3A, CHGA, CERS1, MORC3, NANOS1, MOCOS,
SLC22A24, NLRP7, COG5, KLHL9, TESMIN, MICOS10, ZNF534, SLC9A7, PYROXD1, PVALEF, PSMB4, MFF, CGB2, CCDC182, GPD1, NR1I3, SPRR1A, KRTAP2-3, KRTAP2-2, ERC2, NOSTRIN, NLRP1, TMPRSS4, AGO3, LMTK2,
BCL11B, APOBEC1, AQP12A, SOWAHA, TANK, AMZ1, HECA, SMCR8, C5AR1, MYBPC1, PGAM2, BTNL8, TMEM150B, GPRC6A, RAB26, DVL2, HPS5, WASHC2A, WASHC2C, DNAJB9, THAP5, RPUSD4, SIRAL1, TULP4, CLEC18A,
UBE2B, CDKL3, PTPRS, BEX2, SLC23A1, FNIP1, UBAP2, GTF2A1, FOXRED2, GIGYF1, TMEM219, NEURL2, CCND3, DHX35, PNLDC1, TSR3, GNPTG, SLC25A32, TERB1, TSNARE1, MARCHF8, ZNRF3, STMN1, CUTA, CENPM,
SMIM45, SIRT1, RAD23A, COX6A2, SET, ZFYVE26, UBE2Q1, IP6K1, GNL2, MED28, MRAS, ITGA7, BLOC1S1, NPM3, RAB11FIP1, VXN, DYM, MIPEP, COMMD3-BMI1, ZMYM1, DEFB131A, PPP1R3B, CD5L, GNB2, TGFBRAP1,
CEACAM1, NKIRAS1, VCF2, PTDSS2, MRPL45, LONP1, HNRNPCL4, OTUD1, HNRNPH2, CLCN6, ACOX3, CD55, RAET1G, NDUFAF1, RBM15B, EIF3E, EMC2, TBCEL, LINC02854, ZBED6, ZC3H11A, DDN, KCNJ2, NMRK2, COX7B2,
LRRC37A3, CLPSL2, CCDC169-SOHLH2, DUSP12, COASY, GMPPB, QTRT1, SEMA6D, ATG3, PARVA, ZMAT3, PLPP2, UTP18, TUG1, COA7, PEX3, SLC7A5, IFT122, CENPP, AATF, ZNF738, BTF3L4, PLEKHB2, TAC1, COMMD9,
CD22, WDR6, CCNYL1, ARMCX5-GPRASP2, MAP7D2, ACTL8, STEEP1, DCAF13, CDC37, ZBTB37, MAT1A, EIF3H, SCAND1, MCRIP1, SCNN1A, GNA13, SELENOP, NIT1, PFDN2, WEE1, ZNF341, HSF2, RAB11FIP2, CHRNA6, ISOC2,
EML4, HUS1, EIF3K, MAP4K1, DNAJC2, TBC1D17, NR4A3, FAM3C, GRPEL2, PLVAP, OR2A7, EXTL2, SLC30A7, HGH1, SAYSD1, GALT, RRAGD, GPS2, ARF6, PCDHGA8, MYL12A, STK31, NKG7, ZNF207, ABCA9,
INPP5D, PHF20L1, LMTK3, FTCDNL1, SLC61A1, DAZAP1, COLEC10, DUSP2, SNX5, TFDP1, JOSD1, SLC33A2, SLC35H1, CHID1, SUMO2, ACOD1, AFF2, LAMTOR1, YDJC, ARSL, TBC1D3I, ANKRD37, TDRD12, ZNF324, SPMAP2,
CCT6A, PSPH, HMGA2, DZIP1, FAM3B, YPEL5, ALPL, NKX1-2, HABP2, RGS16, MAX, TIMM10, KIAA0586, IST1, TBC1D22A, LAMTOR5, CPA2, SCGB1D1, C5AR2, PGRMC2, MPHOSPH9, DCLRE1B, MRPL49, FAU, UBE2D4,
URGCP, PHF8, TONSL, NENF, MTRES1, GEMIN8, SIGLEC14, HOXB4, CSF3, RFESD, TAMM41, TNNT2, ATOH7, TKTL2, EZHIP, CKMT2, CDKN2C, SUPT3H, TRIP6, PTEN, AOX1, DOK3, TTLL10, IRF9, FBXW8,
SLC60A2, ICAM5, SNTG1, UVRAG, MOGAT1, MACROD1, NCOA3, PLEKHG3, TMEM108, ARHGEF18, TPSAB1, LOC102724652, ATP6V0D1, KRTAP13-2, ZNF613, NAGPA, RERE, LAMTOR4, IL6R, SETDB1, GRIFIN, FAM216A, UGT1A1, CA14, TBC1D3K,
HSPBP1, TPSB2, FITM1, MTUS1, HERPUD1, NMUR1, TBC1D15, HMGN4, STC2, LY6E, KCNH8, UBE2R2, PRM3, UBE2V2, RAB39A, GPR32, THNSL1, PDPK1, HS1BP3, LMBR1, NEK8, HSFX1, MNT, UTY, KLRG1,
NFKBIE, DCHS2, CYTH4, AK8, ACTMAP, HEBP2, CREBRF, DDX51, SPINT4, RTEL1, STMN3, OR13C3, ARMH4, GRID2IP, ZBTB32, XPOT, PGM2, RNASEH1, MS4A5, UTP14A, FADD, SGCA, GAB4, RXRB, SLC39A7,
NKX6-3, ARSF, ACAP3, MIX23, MTMR9, OSBPL1A, KCNH5, WNT2B, AKAP12, MPP3, ARRDC5, MBLAC1, SMKR1, ROM1, IL32, ANKRD49, MRE11, NLRP4, TSPAN3, FRA10AC1, PCDHA10, PXDNL, TMEM39B, CEP63, GPR142,
DHRS12, SKA3, MRPL57, NPIPA2, THOC5, SULT1A4, MT1HL1, NRIP3, LRRC31, RAD51D, FNDC8, PADI4, CLEC4C, MUC20, PI16, GALNT12, GSDMB, OR5D13, CT45A8, OR1L8, SLC4A9, UQCRC1, ACY3, SYCP2, RNF103-CHMP3,
SMIM10L2B, HNRNPDL, TLK2, LRCH3, BMAL2, OR2C1, PCK2, CCDC154, DNAH14, TSR1, RPP14, HTD2, DLK2, REG4, DUS4L, SIRT2, LPO, PTH1R, RHOD, NEMP1, GPATCH2L, SRRM2, MRFAP1, TJP3, SRC,
BLOC1S3, CRCP, SPPL2B, LSM7, OTULIN-DT, USP36, SNX2, KIF17, DGLUCY, CHIC2, PRR23D2, FAM53A, HMBS, STARD10, UNC13D, GAL3ST3, NLRP5, MYH14, KCNMB3, SLC41A2, ASB2, NRN1, SLC2A9, TSPAN18, USP30,
SLC25A22, NCR3LG1, CLIP4, RAB40AL, ASIC1, FAM9A, PCDHB1, CDH15, ACD, TRIM63, SMCHD1, KLKB1, PPP1R26, CXCL10, CCDC28B, RHCG, MTDH, LZTS1, SEPTIN7, TELO2, KLF9, STK33, VN1R4, SOS1, CKAP4,
CD200, RNF7, GRN, BZW2, IGFLR1, ADGRE5, MARCHF2, HOOK1, PSMB7, PPARGC1A, SRGAP1, THAP7, TXN2, TSPY10, AZIN2, LDB2, PRSS58, CYP4B1, ISG15, NCR3, TIPE2, MARVELD1, TNFAIP8L2-SCNM1, MX1, FDX1,
TMEM191C, OR7C2, ZNF69, APOBR, DPRX, PCYT2, RPL7A, MED22, HIVEP2, NUDT10, UTRN, VPS18, IKBKG, TPM3, MAP1LC3A, RNFT2, GID8, GREM2, SLC38A1, KCNN1, DPEP3, SGSM2, FAM90A17, FAM90A16, FAM90A9,
FAM90A15, FAM90A20, FAM90A5, FAM90A13, FAM90A8, FAM90A18, FAM90A14, FAM90A3, KLF6, ZMAT2, ANO9, DDHD2, ANAPC1, ODAD1, PAIP2, CEP295NL, ZNF133, NIBAN3, ARHGDIA, CFH, ZFYVE16, KNOP1, SMPD1, ODF1, EIF2B5,
ATG5, SCAMP3, GNL3L, IGFBP2, CNPY2, MOBP, DAB2, TNIP1, CHAMP1, SDR9C7, HPSE, ASPNAT, ZNF138, TMEM156, ZNF417, EXOSC5, KRTAP9-3, MYO7B, DUSP21, STT3A, SBDS, DDX59-AS1, ULK3, SRP72, ZCCHC13,
RLN1, RLN2, BANF2, FFAR3, USP17L3, DCC, USP17L8, SCMH1, COL26A1, ATF7IP2, TCEAL4, COX5A, SPINT1, ZNF492, RDH12, ABCA2, HNMT, SMYD5, KIF18B, SSX5, NIP7, VPS72, SNRNP35, ADGRL2, CNDP1,
SLC51B, RAB10, HSH2D, FAM9B, UBTFL1, SPMIP6, SYCE2, NEIL1, ECT2, CALCOCO2, SYNE2, DSCAM, DRG2, KCNJ6, CT45A10, ALG3, FAM91A1, EEF1AKMT4, MTMR11, OR2T34, PDZD9, PARVB, DIDO1, S100A7, CLEC7A,
FAM25G, EBLN1, ADRB3, ECHDC1, OOEP, CTNNA3, HIGD1C, LORICRIN, MAGEB16, SAXO4, GPR150, OR5C1, KRTAP22-1, TMEM235, TMED2, MRPL37, CELF5, CGB5, PRR15, GPR3, VPS35L, MAP3K2, PKMYT1, GCN1, ARAP1,
SMARCD1, VAMP4, TRIM72, WDR33, CCT6B, SLC20A2, CDKL2, MMP28, SPPL2C, NLE1, ZMYND15, ACR, SEMA3E, ZBTB10, SPAG11B, CXCL11, SSBP3, DND1, DYNLRB2, FLRT2, DUS4L-BCAP29, HTR4, SLC47A2, HHAT, TP53RK,
NPAS2, RBMY1B, MYD88, MLKL, RALGAPA2, LMX1A, BCKDK, RNASEL, MT1A, CCDC63, AHCYL1, COMMD3, GNAT3, ATP6AP1, CDKN1B, TMEM259, NAGLU, MEP1B, SULT1C4, CCL18, GP1BA, RNASE7, PTPRF, RNF180, SMIM29,
AKR1B10, FNTA, CASP10, RXRA, OR5B12, IL18RAP, KRTAP4-9, CEP55, LOC100996750, PRKD2, ST6GALNAC5, CDPF1, CETN1, EML5, CD96, CACNG1, BOK, LRRC52, NPY4R2, CCDC192, TNR, CYGB, VPS25, ST3GAL4, PDE11A,
TMEM184C, MCTS2, HOMER2, ICAM2, WDR55, TLR2, MAP10, ZKSCAN2, NDEL1, SYCP3, HBE1, OR51B5, HBG2, CXADR, ANK2, ZC3H15, RRP12, HABP4, ZMAT4, TRIM58, NLN, DPP3, SCLY, ISM2, NCLN,
MFNG, NDUFS7, COMMD5, CCNI, PNCK, LRRC45, GCNA, NYAP1, SLC46A1, MPZ, NSFL1C, ATP5MJ, SECISBP2, RASGEF1B, TSPAN32, H3C13, PAGE1, NPIPB3, NPIPB4, PLCG2, OR13C9, GALC, ZNF778, LRRC69, N4BP3,
POP7, NDST4, MEI1, BPY2C, CCHCR1, ZNF165, SACK1A, CHMP6, TRHR, SNX10, ZKSCAN5, RNF135, TMPRSS11D, OIT3, ITGA4, MYO1G, LRRD1, FPGT-TNNI3K, HNRNPAB, FHL5, UQCRHL, COQ8A, TGM6, POLDIP2, ITPRID2,
VMA12, TTC5, GREM1, PHOSPHO2, KLHL23, CFAP210, SOWAHB, CLPTM1, TMEM134, PGLYRP1, H2BC4, PATL1, EID3, ING5, PDZD7, TRA2A, EEF2, OR5P3, CA6, TMEM126B, ITGB6, CALB1, CHST11, OR2A1, SRPK2,
TOX3, LCE1B, SCYGR4, SCYGR7, ATP6V0D2, OR4E2, RNF181, UGT2A1, PNPLA2, CCDC146, CELA3A, CCNA1, IQCF2, SGK3, IL19, NAALADL2, ZNF729, PDE1C, LUZP2, SLC52A3, ZNF717, CD1D, ESR1, CCDC141, ANXA9,
ALG5, TRIM6-TRIM34

Gene list: MLXIPL
MLX interacting protein-like. This gene encodes a basic helix-loop-helix leucine zipper transcription factor of the Myc/Max/Mad superfamily. This protein forms a heterodimeric complex and binds and activates, in a glucose-dependent manner, carbohydrate response element (ChoRE) motifs in the promoters of triglyceride synthesis genes. The gene is deleted in Williams-Beuren syndrome, a multisystem developmental disorder caused by the deletion of contiguous genes at chromosome 7q11.23. [provided by RefSeq, Jul 2008] (NCBI Entrez Gene Database, 51085)
Link: https://ncbi.nlm.nih.gov/gene/51085
